Structure: stomach glandular region muscularis
Species: Mus musculus
Database: Alliance of Genome Resources curated wild-type expression
Identifier: EMAPA:27171
Parent terms: is a stomach muscularis externa; part of stomach glandular region
Aspect: anatomical structure

Genes expressed here (1):
- Acta2 (actin alpha 2, smooth muscle, aorta): (TS26, immunohistochemistry) PMID:19660448
